NAC073 binding targets
Arabidopsis thaliana, Plant Cistrome DAP-seq (O'Malley et al. 2016)

Family: NAC
Product: NAC domain containing protein 73
GEO sample: GSM1925598
Assay: DAP-seq on native, methylated leaf genomic DNA
Peaks: 636
Target rule: peak summit from 1,000 bp upstream to 200 bp downstream of the gene start

Genes with a peak near their start (200):
ACBP2, AGC1.5, ARI10, ARI16, AT1G02570, AT1G03510, AT1G10040, AT1G10050, AT1G16290, AT1G18960, AT1G19110, AT1G19485, AT1G20015, AT1G20800, AT1G21580, AT1G23830, AT1G26390, AT1G26410, AT1G28260, AT1G28690, AT1G49110, AT1G50080, AT1G52550, AT1G52780, AT1G53550,
AT1G54220, AT1G54230, AT1G60460, AT1G60700, AT1G62520, AT1G63340, AT1G64330, AT1G65130, AT1G65140, AT1G65560, AT1G67000, AT1G68730, AT1G69470, AT1G69890, AT1G71780, AT1G74830, AT1G75860, AT1G75870, AT1G77650, AT1G78140, AT1G78150, AT2G01023, AT2G18917, AT2G19660, AT2G20805,
AT2G21780, AT2G26440, AT2G29790, AT2G33200, AT2G33280, AT2G34580, AT2G40765, AT2G41620, AT2G43960, AT2G47560, AT3G01313, AT3G01316, AT3G03070, AT3G06460, AT3G08670, AT3G09120, AT3G09130, AT3G11285, AT3G11405, AT3G11600, AT3G12190, AT3G13857, AT3G14170, AT3G14560, AT3G14970,
AT3G16780, AT3G18180, AT3G18840, AT3G19230, AT3G19240, AT3G22690, AT3G25550, AT3G28510, AT3G28570, AT3G45390, AT3G45460, AT3G46260, AT3G46760, AT3G50674, AT3G50990, AT3G51320, AT3G51325, AT3G57960, AT3G58210, AT3G63290, AT4G02140, AT4G03200, AT4G09970, AT4G11655, AT4G12950,
AT4G14385, AT4G14390, AT4G20790, AT4G21366, AT4G22380, AT4G23330, AT4G25180, AT4G30830, AT4G36560, AT4G37409, AT4G39530, AT5G01881, AT5G02960, AT5G04700, AT5G08720, AT5G11550, AT5G20060, AT5G23908, AT5G23910, AT5G24080, AT5G24316, AT5G25470, AT5G25790, AT5G26114, AT5G27945,
AT5G38490, AT5G43211, AT5G45990, AT5G46460, AT5G48690, AT5G52270, AT5G53960, AT5G55980, AT5G56400, AT5G58610, AT5G60060, AT5G60320, AT5G60610, AT5G61970, AT5G63690, BAP2, BAT1, BGLU46, CCL, CKS, CPK29, CRK13, CRK16, CRK36, CRK8,
CYP78A6, CYP86C3, CYP88A3, DGS1, DRT112, EMF1, ENODL9, EXPA10, GAPCP-2, GRH1, GRP5, GT13, HDA9, IAA10, MS2, MYB120, NAC042, NIMIN1, PLA2-GAMMA, PLL5, PP2-B8, PUB15, PUM22, RALFL19, RGLG1,
RKF2, RLP20, ROPGEF5, RPS17, RPS5, RS31a, SmD3, SNL1, SPDS3, SR, STS, TCP15, TEJ, TET14, TIM17-1, TRXF2, U6-26, U6-29, UCH1, UMAMIT7, VDD, WAK2, WR3, WRR4, YSL2
